Organism: Homo sapiens
Source: GTRD 20.06
Method: at least one ChIP-seq meta-cluster of the factor in the promoter, -1000 to +100 bp from the transcription start site

Bound genes (2885):
ABCB9 ABCD2 ABCD3 ABHD10 ABHD12 ABHD13 ABITRAM ABLIM2 ABR ABRACL AC000035.1 AC000403.1 AC002519.1 AC004908.2 AC005288.1 AC005332.4 AC005342.1 AC005392.3 AC005393.1 AC005597.1 AC005616.1 AC005837.4 AC005972.1 AC005972.3 AC006213.2
AC007250.1 AC007496.2 AC007556.1 AC008277.1 AC008555.3 AC008572.1 AC008735.2 AC008738.1 AC008897.2 AC009061.1 AC009093.4 AC009163.6 AC009531.1 AC009812.1 AC009950.1 AC010327.5 AC010997.3 AC011450.1 AC012150.2 AC012307.1 AC012313.9 AC016027.1 AC016257.1 AC016405.2 AC016590.1
AC018558.2 AC022146.2 AC022726.1 AC022929.2 AC023469.2 AC024559.1 AC025437.4 AC025465.2 AC027031.2 AC027682.3 AC027801.3 AC034238.2 AC037486.1 AC044849.1 AC053503.5 AC064807.3 AC067751.1 AC068418.1 AC068790.4 AC073263.1 AC073957.1 AC078802.1 AC078850.2 AC079612.2 AC080013.5
AC083801.2 AC087280.2 AC087620.1 AC087752.3 AC090559.2 AC091044.1 AC092675.2 AC093010.2 AC093227.1 AC093512.1 AC093702.1 AC093911.1 AC096920.1 AC097468.3 AC097532.2 AC098850.2 AC099554.1 AC100823.1 AC100830.2 AC100871.2 AC108868.2 AC109597.2 AC110769.2 AC112220.2 AC112236.2
AC115102.1 AC116667.1 AC118754.2 AC121761.2 AC123595.2 AC124283.1 AC126773.6 AC130371.1 AC132872.1 AC132872.2 AC137590.2 AC138393.3 AC138932.5 AC139493.2 AC139887.4 AC145285.3 AC147067.1 AC233976.1 AC243585.2 AC244453.2 AC245014.1 AC245014.3 AC245041.2 AC254629.1 ACAD10
ACAD8 ACADL ACADS ACAP3 ACER2 ACLY ACOT13 ACP1 ACP3 ACSL4 ACSM3 ACSS1 ACTR2 ACTR3 ACTR6 ACVR1 ACVR1B ACVR1C ADAMTS10 ADAMTS17 ADAMTS6 ADAMTS7P4 ADAMTSL1 ADAR ADCK1
ADCY6 ADD3-AS1 ADGB ADGB-DT ADGRA3 ADGRF3 ADGRG6 ADGRL1 ADGRL2 ADIPOR1 ADNP ADORA3 ADRA1A ADRM1 AFAP1 AFF3 AFF4 AFF4-DT AFG3L2 AGGF1 AGL AGTPBP1 AK2 AKAP10 AKAP17A
AKAP19 AKAP2 AKAP7 AKNA AKTIP AL008719.1 AL020996.1 AL022724.2 AL034374.1 AL049840.4 AL079304.1 AL117335.1 AL121892.1 AL135818.2 AL138899.1 AL139237.1 AL157938.2 AL158055.1 AL158151.3 AL158211.3 AL160313.2 AL161638.2 AL161640.1 AL161756.1 AL161937.1
AL162464.1 AL162595.2 AL355297.2 AL356019.2 AL356310.1 AL357127.1 AL358393.1 AL359555.1 AL359636.1 AL360012.1 AL360181.4 AL391095.3 AL391863.2 AL445430.2 AL449043.1 AL512625.2 AL591222.1 AL645608.8 AL732314.4 AL772337.2 ALDH1A1 ALDH7A1 ALDOA ALDOC ALG1
ALG10B ALG13 ALG1L1P ALG5 ALKBH2 ALKBH3 ALMS1 ALOX15 AMACR AMBRA1 AMDHD1 AMDHD2 AMMECR1L AMOT AMPD3 ANAPC13 ANAPC2 ANGPTL8 ANK2 ANK3 ANKLE2 ANKRD11-AS2 ANKRD13A ANKRD17 ANKRD18B
ANKRD20A5P ANKRD36 ANKRD36B ANKRD40 ANKRD50 ANO2 ANO3 ANO6 ANXA2 ANXA2R ANXA5 ANXA9 AOPEP AP000821.1 AP000894.4 AP001062.2 AP001172.2 AP001178.1 AP001412.1 AP002433.1 AP003718.1 AP003774.1 AP005432.1 AP006287.2 AP1B1
AP1G1 AP3D1 AP4M1 AP5Z1 APBB2 APC API5 APLN APOBEC3B APOBEC3B-AS1 APOL2 APOO APPL2 AQP4 AQR ARB2A AREG AREL1 ARFGEF2 ARFIP1 ARFIP2 ARGLU1 ARHGAP11B-DT ARHGAP15 ARHGAP22
ARHGAP25 ARHGAP27 ARHGAP29-AS1 ARHGAP31-AS1 ARHGAP4 ARHGEF3 ARID1A ARID1B ARID2 ARID4A ARL14EPL ARL5B ARMC5 ARMCX5 ARMCX5-GPRASP2 ARPC3 ARRDC4 ART3 ASAP1 ASPHD1 ATAD1 ATAD2 ATAD2B ATF1 ATF7IP
ATG16L1 ATIC ATL2 ATN1 ATOSA ATP11A ATP11C ATP13A3 ATP2B4 ATP2C1 ATP5F1A ATP5MGP3 ATP6AP2 ATP6V0A1 ATP6V0D1 ATP6V0D1-DT ATP6V1C1 ATP6V1G1 ATP6V1G2 ATP6V1G2-DDX39B ATP8A1 ATP8B1-AS1 ATXN2L AZGP1P2 AZIN2
B3GAT1 B4GALNT1 B4GALT4 B4GALT6 B4GAT1 B4GAT1-DT BACH2 BAG6 BAK1 BANF1 BARX1 BARX1-DT BAX BAZ1A BAZ2B BBLN BBS4 BBS9 BBX BCRP2 BDKRB2 BDNF BDP1 BEND3 BET1L
BEX4 BHLHE40-AS1 BICRA BIRC3 BIRC6 BIRC6-AS2 BLOC1S1 BLTP1 BLVRA BLZF1 BMP1 BNC2 BNIP3P39 BORA BPHL BPTF BRAP BRCA2 BRF2 BRI3BP BRK1 BRWD1 BRWD3 BSCL2 BTBD3
BTNL8 C11orf65 C11orf68 C12orf43 C17orf75 C19orf47 C19orf81 C1QBP C1QTNF1 C1QTNF3 C20orf204 C3orf52 C4orf46 C4orf51 C5orf46 C6orf118 C6orf163 C7orf25 C8orf34 CA1 CA2 CA5BP1 CACFD1 CACNA1A CACNB4
CACTIN CACUL1 CALCRL CALD1 CALM1 CALR3 CAMK1G CAMK2D CAMK2N2 CAMTA1 CAND1 CAPG CAPN14 CAPN7 CAPS2 CARD10 CARD14 CARHSP1 CARHSP1-DT CASC9 CASP9 CAT CATSPERG CBFA2T2 CBLB
CBLN3 CBR4 CC2D2A CCAR1 CCAR2 CCDC125 CCDC141 CCDC159 CCDC30 CCDC32 CCDC38 CCDC59 CCDC83 CCDC85A CCDC88A CCKBR CCM2 CCNB3 CCNC CCNE1 CCNF CCNT2 CCNYL6 CCSAP CCT4
CCT5 CCT8 CCZ1 CCZ1B CD22 CD274 CD37 CD44 CDC42SE1 CDC73 CDCA4P1 CDH2 CDIP1 CDK13 CDK17 CDK4 CDK8 CDKL4 CDKL5 CDON CDR2 CELF2 CELSR3 CENPF CENPM
CEP104 CEP295 CEP63 CEP72 CEP95 CEP97 CERS6 CES3 CFAP144 CFAP20 CFAP251 CFAP410 CFAP52 CFAP61 CFDP1 CGB7 CGGBP1 CGRRF1 CH25H CHAF1A CHIC1 CHLSN CHM CHML CHN2
CHRNA10 CHRNB1 CHRNB4 CISD1 CLDN14-AS1 CLDN4 CLIC1 CLIP1 CLK3 CLMP CLN3 CLPX CLSTN3 CMAS CMPK1 CNGA3 CNIH1 CNIH2 CNOT6L CNTRL COG6 COIL COL19A1 COL24A1 COL6A1
COL6A4P1 COMMD2 COMMD3 COMMD4 COMMD8 COMMD9 COMTD1 COPA COPS2 COPS4 COPS7B COQ2 COQ8A CORO1C CORO2A COX15 COX16 COX19 COX5BP2 COX6A1 CPAMD8 CPEB1 CPED1 CPOX CPSF2
CPTP CREB3L4 CREB5 CREBZF CRISPLD1 CRKL CROCC2 CRYGS CRYL1 CRYM CSF1 CSK CSNK1E CSNK1G3 CSNK2B CSRNP3 CSTBP1 CSTPP1 CTNNB1 CTPS2 CTSB CUEDC1 CUEDC2 CUL5 CUTC
CWC27 CWF19L1 CX3CL1 CXorf58 CYC1 CYCS CYP1B1-AS1 CYP2D6 CYP2E1 CYP2R1 CYP4F3 CYRIB CYTH2 DAAM1 DAB1 DACH1 DAGLB DAP3 DARS1 DCAF8-DT DCDC2B DCP1B DDHD2 DDR2 DDX11
DDX11-AS1 DDX11L10 DDX11L5 DDX39A DDX46 DDX5 DDX51 DECR2 DENND1C DENND2B DEPDC1 DFFB DGKG DGKZ DHRS4L2 DHRS7B DHX30 DHX57 DISP1 DKC1 DLEU1-AS1 DLG1 DLGAP1-AS6 DMAP1 DMKN
DNAAF11 DNAAF3 DNAAF5 DNAH12 DNAH9 DNAI4 DNAJB1 DNAJB11 DNAJB13 DNAJC13 DNAJC16 DNAJC25 DNAJC25-GNG10 DNAJC27 DNAJC27-AS1 DNAJC6 DNER DNM1P46 DNMBP-AS1 DNMT3A DNPEP DNPEP-AS1 DOCK5 DOCK6 DOCK7
DOCK7-DT DOLK DPP4 DPPA3P10 DPY19L2P2 DPYSL4 DRAP1 DRC3 DRD3 DRG2 DSG1 DSTNP2 DTNA DTX4 DUSP6 DVL2 DYNC2I1 DZANK1 EAF2 ECHDC1 ECI1 ECT2 EDEM1 EDEM2 EEA1
EEF1D EEFSEC EFHC1 EFNA3 EFNA5 EGFL8 EGFR EGR3 EHD1 EHD3 EID2B EIF1 EIF1AD EIF2B3 EIF3E EIF3F EIF3IP2 EIF3M EIF4E2 EIF5 ELAPOR2 ELAVL2 ELF2 ELOA-AS1 ELOA2
ELOVL5 ELOVL6 ELP1 ELP4 ELSPBP1 EMC1 EMC4 EML2 EMP1 ENAH ENC1 ENKD1 ENO1P1 ENPP2 ENPP3 ENSG00000004866 ENSG00000111780 ENSG00000115239 ENSG00000119812 ENSG00000130703 ENSG00000139323 ENSG00000145391 ENSG00000152926 ENSG00000154874 ENSG00000156273
ENSG00000164393 ENSG00000166848 ENSG00000166984 ENSG00000167774 ENSG00000171714 ENSG00000172014 ENSG00000174715 ENSG00000176222 ENSG00000177337 ENSG00000178636 ENSG00000179082 ENSG00000186184 ENSG00000186448 ENSG00000186854 ENSG00000187695 ENSG00000188002 ENSG00000188280 ENSG00000196295 ENSG00000196605 ENSG00000197912 ENSG00000198948 ENSG00000203709 ENSG00000203855 ENSG00000204055 ENSG00000205794
ENSG00000206120 ENSG00000206828 ENSG00000213204 ENSG00000213328 ENSG00000213574 ENSG00000213866 ENSG00000214425 ENSG00000214743 ENSG00000214759 ENSG00000215067 ENSG00000215156 ENSG00000215158 ENSG00000215177 ENSG00000215905 ENSG00000216475 ENSG00000217801 ENSG00000218125 ENSG00000218180 ENSG00000218574 ENSG00000219159 ENSG00000219190 ENSG00000219549 ENSG00000219619 ENSG00000219993 ENSG00000221042
ENSG00000223508 ENSG00000223612 ENSG00000223797 ENSG00000223815 ENSG00000224032 ENSG00000224078 ENSG00000224358 ENSG00000224547 ENSG00000224579 ENSG00000224988 ENSG00000225506 ENSG00000225673 ENSG00000225931 ENSG00000226133 ENSG00000226261 ENSG00000226419 ENSG00000226580 ENSG00000226703 ENSG00000226747 ENSG00000226803 ENSG00000226964 ENSG00000226965 ENSG00000227014 ENSG00000227073 ENSG00000227118
ENSG00000227236 ENSG00000227370 ENSG00000228015 ENSG00000228076 ENSG00000228201 ENSG00000228293 ENSG00000228350 ENSG00000228620 ENSG00000228667 ENSG00000228814 ENSG00000228903 ENSG00000229204 ENSG00000229388 ENSG00000229473 ENSG00000229612 ENSG00000229666 ENSG00000229917 ENSG00000230021 ENSG00000230183 ENSG00000230241 ENSG00000230313 ENSG00000230570 ENSG00000230658 ENSG00000230992 ENSG00000231188
ENSG00000231409 ENSG00000231529 ENSG00000231584 ENSG00000231916 ENSG00000232104 ENSG00000232162 ENSG00000233190 ENSG00000233225 ENSG00000233509 ENSG00000233751 ENSG00000233766 ENSG00000233825 ENSG00000233836 ENSG00000233877 ENSG00000233975 ENSG00000234323 ENSG00000234558 ENSG00000234680 ENSG00000234690 ENSG00000234967 ENSG00000235010 ENSG00000235081 ENSG00000235151 ENSG00000235182 ENSG00000235240
ENSG00000235361 ENSG00000235363 ENSG00000235647 ENSG00000235910 ENSG00000235911 ENSG00000235944 ENSG00000236176 ENSG00000236347 ENSG00000236519 ENSG00000237008 ENSG00000237170 ENSG00000237797 ENSG00000237936 ENSG00000238045 ENSG00000238166 ENSG00000239899 ENSG00000240513 ENSG00000240704 ENSG00000241456 ENSG00000242140 ENSG00000242154 ENSG00000242267 ENSG00000243498 ENSG00000244153 ENSG00000244158
ENSG00000244301 ENSG00000244479 ENSG00000244627 ENSG00000245958 ENSG00000246250 ENSG00000246263 ENSG00000247199 ENSG00000248539 ENSG00000248821 ENSG00000249069 ENSG00000249101 ENSG00000249216 ENSG00000249255 ENSG00000249333 ENSG00000249600 ENSG00000249772 ENSG00000250264 ENSG00000250749 ENSG00000251026 ENSG00000251445 ENSG00000251516 ENSG00000251537 ENSG00000253049 ENSG00000253227 ENSG00000253346
ENSG00000253477 ENSG00000253549 ENSG00000253552 ENSG00000253555 ENSG00000253633 ENSG00000253771 ENSG00000253882 ENSG00000254119 ENSG00000254719 ENSG00000254732 ENSG00000254762 ENSG00000254860 ENSG00000254929 ENSG00000255075 ENSG00000255104 ENSG00000255121 ENSG00000255760 ENSG00000255819 ENSG00000255864 ENSG00000256155 ENSG00000256627 ENSG00000256861 ENSG00000256948 ENSG00000257489 ENSG00000257635
ENSG00000257800 ENSG00000257808 ENSG00000258230 ENSG00000258311 ENSG00000258591 ENSG00000258691 ENSG00000259059 ENSG00000259064 ENSG00000259074 ENSG00000259301 ENSG00000259424 ENSG00000259467 ENSG00000259477 ENSG00000259564 ENSG00000259570 ENSG00000259577 ENSG00000259655 ENSG00000259826 ENSG00000259943 ENSG00000260156 ENSG00000260165 ENSG00000260341 ENSG00000260430 ENSG00000260498 ENSG00000260678
ENSG00000260927 ENSG00000261039 ENSG00000261067 ENSG00000261227 ENSG00000261514 ENSG00000261582 ENSG00000261832 ENSG00000262879 ENSG00000263020 ENSG00000264070 ENSG00000264300 ENSG00000264538 ENSG00000264545 ENSG00000265428 ENSG00000266575 ENSG00000266904 ENSG00000266981 ENSG00000266989 ENSG00000267059 ENSG00000267110 ENSG00000267188 ENSG00000267191 ENSG00000268186 ENSG00000268379 ENSG00000268975
ENSG00000269037 ENSG00000269139 ENSG00000269352 ENSG00000270090 ENSG00000270249 ENSG00000270767 ENSG00000270982 ENSG00000271267 ENSG00000271443 ENSG00000271538 ENSG00000271666 ENSG00000271741 ENSG00000271857 ENSG00000272250 ENSG00000272556 ENSG00000272645 ENSG00000273184 ENSG00000273512 ENSG00000273654 ENSG00000273701 ENSG00000274430 ENSG00000274922 ENSG00000275011 ENSG00000275163 ENSG00000275406
ENSG00000275634 ENSG00000275681 ENSG00000276362 ENSG00000276538 ENSG00000276685 ENSG00000276784 ENSG00000277072 ENSG00000277108 ENSG00000277426 ENSG00000277602 ENSG00000278822 ENSG00000279007 ENSG00000279029 ENSG00000279040 ENSG00000279063 ENSG00000279140 ENSG00000279289 ENSG00000279320 ENSG00000279742 ENSG00000279814 ENSG00000279901 ENSG00000280022 ENSG00000280050 ENSG00000280109 ENSG00000280117
ENSG00000280177 ENSG00000280222 ENSG00000280232 ENSG00000280252 ENSG00000280426 ENSG00000280671 ENSG00000282501 ENSG00000283171 ENSG00000283228 ENSG00000283245 ENSG00000283352 ENSG00000283528 ENSG00000283554 ENSG00000283557 ENTPD6 ENTPD7 EOLA1 EOLA1-DT EOMES EP400 EP400P1 EPAS1 EPB41L3 EPB41L4B EPC1
EPCAM EPDR1 EPG5 EPHA2 EPHB3 EPN1 ERBB4 ERC1 ERCC6L2 ERCC6L2-AS1 ERICH1 ERLEC1 ERO1B ERV3-1 ESF1 ESR2 ETFDH ETNPPL ETV4 EXD3 EXOC1 EXOC2 EXOC4 EXOC7 EXOSC7
EXOSC8 EXTL3 EYA1 EZH1 FABP2 FABP5P3 FAHD2A FAM107B FAM110B FAM117A FAM120A FAM120AOS FAM13C FAM162A FAM168A FAM174A-DT FAM21EP FAM221A FAM229B FAM234B FAM66B FAM66C FANCG FANCL FANK1
FANK1-AS1 FARP2 FBRSL1 FBXL2 FBXL5 FBXO15 FBXO22 FBXO27 FBXO38 FBXO45 FBXW7 FCGR1A FCHSD1 FCSK FGD6 FGFR2 FHL1 FHOD1 FIRRM FJX1 FKTN FKTN-AS1 FLACC1 FLJ46284 FLRT3
FLVCR1 FMO4 FNDC3B FNIP2 FOXB2 FOXN1 FOXP1 FOXP2 FP565171.1 FPGS FREM1 FRG1 FRG1-DT FRMD4A FRMD6 FRYL FSBP FSD1L FSIP2 FYRD1 FZD1 FZD3 G6PC3 GABARAPL1 GABRB3
GALK2 GALNT11 GALNT3 GALNTL5 GAP43 GAPVD1 GAR1 GAR1-DT GARNL3 GAS7 GATA6 GATA6-AS1 GATAD1 GATB GBA1 GBP2 GCA GCHFR GCK GCNT1 GCSH GDE1 GEMIN4 GET1 GET4
GFAP GFPT1 GGA2 GGCX GGNBP2 GGT1 GGTA1 GHRHR GIHCG GIN1 GINS1 GINS4 GJA3 GJB2 GJB6 GJC1 GK5 GLI1 GLIDR GLIPR1 GLIPR1L1 GLIPR1L2 GLRA1 GLRX2 GLRX3
GLUD1P2 GLYCTK GLYR1 GMCL1 GMDS GMPPA GNA12 GNA15-DT GNAZ GNB1L GNB2 GNG12-AS1 GNG3 GNG4 GNL3 GNPTAB GORAB GORAB-AS1 GORASP1 GORASP2 GPANK1 GPATCH3 GPBP1L1 GPHRA GPHRB
GPI GPN1 GPR157 GPR158 GPR176 GPR176-DT GPR180 GPR20 GPRASP3 GPRC5D-AS1 GPX5 GRAMD1A GRAMD1B GRAMD1C GRB10 GRHPR GRIA2 GRID1-AS2 GRIN2A GRK3-AS1 GRN GSKIP GSTCD GTF2A1 GTF2A1-AS1
GTF2B GTF2H1 GTF2IP12 GTF2IP4 GTPBP2 GTPBP6 GTSF1 GUK1 GUSBP1 GUSBP2 GZF1 H2BC18 H4C11 HACL2 HAL HAPSTR1 HAS2-AS1 HAUS5 HBEGF HBP1 HCG18 HDAC4 HDAC4-AS1 HDAC5 HDAC7
HDAC8 HDAC9 HDDC2 HEATR1 HERC3 HERC6 HEY2 HIGD1B HIGD2B HILPDA HILPDA-AS1 HIP1R HIPK1 HIPK1-AS1 HIRA HMGCR HMGN2 HMGN4 HNRNPA1 HNRNPA3P8 HNRNPLL HNRNPUL1 HOXA-AS3 HOXA10 HOXA5
HOXB-AS3 HOXB3 HOXD9 HPS3 HPS5 HSBP1L1 HSD11B1 HSD17B4 HSF2 HSF2BP HSPA8P1 HSPD1 HSPE1 HSPE1-MOB4 HTR1B HTR5A IBTK ICE1 IDH1 IDH3B IDS IFFO1 IFRD1 IFRD2 IFT46
IFT54 IFT70A IGHMBP2 IGHV1-3 IGLV3-19 IGLVV-66 IGSF3 IL10RA IL21R IL33 IL34 IL5 IL6 IMMP1L IMMP1LP3 IMPA1 IMPDH1 INHBA INO80D INPP5B INTS1 INTS11 INTS12 INTS8 INTU
IP6K2 IQANK1 IQCF3 IQGAP1 IRS2 ISG20 ISLR2 ITGA7 ITGB1 ITPR1 ITPRIP JADE2 JMJD4 JMJD4P1 JOSD2 JPX KANSL1 KANSL1-AS1 KANSL3 KARS1 KAZN KBTBD6 KBTBD6-DT KCNA4 KCNB1
KCNC3 KCNJ2-AS1 KCNK1 KCNN3 KCNQ2 KCTD12 KCTD16 KCTD5 KDM1A KDM3A KHDC1-AS1 KHNYN KIAA0513 KIAA0825 KIAA1586 KIDINS220 KIF1A KIF6 KIFAP3 KILH KLC4 KLF13 KLHL25 KLHL27 KLHL4
KLHL7 KLRK1 KMT2C KRABD3 KRABD4 KRT10 KRT18P12 KRTAP5-14P KRTCAP2 KTN1 LACTB2 LACTB2-AS1 LAMP1 LAMTOR1 LARP1B LARP4B LCORL LCP1 LGALS3BP LGALS8 LGALS8-AS1 LGI3 LHB LHFPL3 LHPP
LHX6 LIG1 LIG4 LIMCH1 LIMK2 LIMS1 LIN54 LINC00173 LINC00240 LINC00662 LINC00680 LINC00689 LINC00853 LINC00863 LINC00869 LINC00906 LINC00910 LINC00937 LINC00957 LINC01007 LINC01010 LINC01014 LINC01091 LINC01126 LINC01128
LINC01215 LINC01275 LINC01278 LINC01392 LINC01409 LINC01411 LINC01431 LINC01511 LINC01585 LINC01619 LINC01775 LINC01944 LINC01970 LINC02003 LINC02029 LINC02172 LINC02268 LINC02272 LINC02292 LINC02351 LINC02352 LINC02395 LINC02458 LINC02470 LINC02525
LINC02593 LINC02611 LINC02615 LINC02709 LINC02733 LINC02815 LINC02851 LINC02889 LINC02901 LINC02941 LINC03014 LINC03015 LINC03034 LINC03109 LINGO4 LIPH LMBR1 LMNTD1 LNP1 LOC100132834 LOC100271832 LOC100287290 LOC100288484 LOC100288637 LOC100419668
LOC101928093 LOC101928417 LOC101928893 LOC101929269 LOC101929408 LOC102724159 LOC105370047 LOC105370103 LOC105373346 LOC105374428 LOC105375635 LOC105376060 LOC107985122 LOC107986277 LOC124900212 LOC124900237 LOC124900285 LOC124900414 LOC124902108 LOC124902847 LOC124904695 LOC124905119 LOC124906195 LOC388282 LOC389602
LOC646548 LOC729732 LOXL1 LOXL1-AS1 LPAR1 LRATD2 LRBA LRMDA LRP3 LRP6 LRPAP1 LRRC17 LRRC28 LRRC37A3 LRRC37A5P LRRC37B LRRC41 LRRC59 LRRC63 LRRC71 LRRN3 LRRTM3 LSG1 LSM6 LTBP1
LTBP4 LUCAT1 LURAP1L-AS1 LXN LYPLA2 LYSMD4 LYST MACF1 MAD1L1 MAEA MALAT1 MALT1 MAML1 MAML3 MAN1B1-DT MAN2B2 MAP2K4 MAP2K4P1 MAP7D1 MAPK14 MAPK1IP1L MAPKBP1 MARCHF8 MARCOL MAST2
MAST4 MASTL MATN2 MBD3 MBTPS2 MCCC2 MCF2L MCM7 MCMBP MCMDC2 MCOLN1 MDC1 MDM2 MECP2 MECR MED23 MED24 MED27 MEGF11 MEIG1 MEST MET METAP1 Metazoa_SRP METTL18
METTL25 METTL4 METTL5 MEX3B MEX3C MFAP3 MFF MFF-DT MFSD1 MFSD6 MIA MICALL1 MICU2 MIMS1 MINDY1 MIPEPP3 MIR1273C MIR1282 MIR1284 MIR1322 MIR194-1 MIR2113HG MIR30A MIR3115 MIR3142
MIR329-1 MIR329-2 MIR3685 MIR3912 MIR3934 MIR4422 MIR4428 MIR4466 MIR4484 MIR449C MIR4500HG MIR4665 MIR4669 MIR4716 MIR5093 MIR5696 MIR6514 MIR670 MIR7-3 MIR7-3HG MIR758 MIR759 MIR99AHG MIX23 MKRN1
MLEC MLLT1 MLLT3 MLX MMEL1 MMP10 MMP24OS MNAT1 MOB4 MPDZ MPP7 MPPE1 MPRIP MPZL3 MRFAP1 MRM1 MRPL16 MRPL19 MRPL2 MRPL3 MRPL39 MRPL44 MRPL45 MRPL50 MRPL57P1
MRPS31P5 MRPS5 MSANTD3 MSH2 MSI2 MST1L MSTO1 MTA1 MTAP MTCH1 MTCO1P6 MTCO3P12 MTERF4 MTF2 MTFR1L MTLN MTMR3 MTND3P1 MTX2 MUC12-AS1 MUCL1 MX2 MXI1 MYH9 MYL6
MYL6B-AS1 MYLIP MYLK3 MYO1A MYO1D MYO5C MYOM2 MYOM3 MZT1 MZT2A MZT2B N4BP1 NAA16 NAA35 NAALAD2 NAE1 NAIF1 NALCN NANS NAP1L4 NAPEPLD NAV2 NBPF11 NBPF12 NBPF14
NBPF15 NBPF19 NBPF25P NBPF3 NCALD NCAM1 NCAM1-AS2 NCAPG2 NCBP2L NCEH1 NCOA7 NDC80 NDEL1 NDRG1 NDST3 NDST4 NDUFA6-DT NDUFA7 NDUFAF1 NDUFAF5 NDUFB7 NDUFV1 NDUFV1-DT NEGR1 NEK9
NEMP2-DT NET1 NF2 NFE2L1 NFIA-AS1 NFIB NFKBIA NFKBIL1 NGLY1 NHLH2 NHSL1 NKIRAS1 NLRP1 NME7 NMT2 NOB1 NOC4L NOL3 NOP10 NOTCH3 NOXA1 NPAS3 NPIPB8 NPLOC4 NPM1
NPRL3 NQO2 NQO2-AS1 NR2F2 NR3C2 NRARP NRAS NRG1 NSG2 NSMCE1 NSUN6 NSUN7 NT5C3A NTN3 NUDT11 NUDT9 NUP155 NUP188 NUP42 NUP43 NUP54 NUP88 NUPR1 NUTM1 NUTM2A-AS1
OAT OAZ2 OBSCN OBSCN-AS1 OCIAD1 ODAD4 OMA1 OPN3 OR8X1P ORC3 OSBP2 OSCP1 OTUD3 OXR1 OXSR1 P2RX6 P3H2 P3H2-AS1 P3H3 PABIR3 PABPC1 PABPC1L PABPN1 PACS1 PACSIN2
PAK1 PALMD PAM PAQR4 PARP8 PART1 PATL1 PATL1-DT PBRM1 PBX1 PBX4 PC PCBP2 PCCB PCDH1 PCDH9-AS2 PCDHB10 PCLAF PCSK4 PCYOX1 PDCD10 PDCD2 PDCD4 PDCD6IP PDCD6IPP2
PDCD7 PDCL3 PDE11A PDE1A PDE4B PDE4DIP PDE5A PDE7B PDLIM5 PDP1 PDXDC1 PDXDC2P-NPIPB14P PDZD7 PDZRN3 PEX26 PEX5L PFDN4 PGAP1 PGLYRP4 PGM2 PHACTR4 PHAX PHF12 PHF14 PHF21A
PHKB PHLDB1 PHLDB3 PHTF2 PI4KB PIAS1 PIAS4 PICALM PIF1 PIGL PIGU PIH1D1 PIK3CA PIKFYVE PIM3 PIP4P1 PIP4P2 PIP5K1A PITPNM2 PKM PKMYT1 PLA2G4C PLA2G4E PLAC8 PLBD2
PLCE1 PLCXD1 PLD1 PLD3 PLEKHA8P1 PLEKHF1 PLEKHG5 PLEKHG6 PLEKHM1 PLK4 PLOD2 PLPP3 PLPP4 PLSCR1 PLSCR4 PLXNA4 PLXNB1 PLXNB3 PML PMS2P3 PNMA8A POC5 PODXL POLG2 POLR2F-AS1
POLR2J3-UPK3BL2 POLR2K POLR2M POMP POP4 POU2F2 POU6F2 PPARD PPARGC1A PPHLN1 PPIA PPIAP68 PPIP5K2 PPM1B PPM1G PPM1K PPM1K-DT PPM1L PPP1CC PPP1R11 PPP1R12A PPP1R12C PPP2R1A PPP2R2A PPP2R3B
PPP2R5C PPP4R3A PPP6R1 PRAME PRAME-AS PRDM1 PRKAR2A PRKCE PRKD2 PRMT5 PRMT5-DT PRMT6 PROZ PRPF39 PRPF39-DT PRPF6 PRPF8 PRUNE2 PRXL2A PSAT1 PSG11 PSG5 PSG9 PSMC6 PSMD13
PSMG2 PSPH PTBP1 PTCH1 PTK7 PTMA PTOV1 PTP4A2 PTPA PTPDC1 PTPN12 PTPN13 PTPN4 PTPN9 PTPRF PTPRH PTPRM PTPRZ1 PUF60 PUM3 PURPL PYCR3 PYGL PYURF QRFPR
QSER1 QSOX1 R3HCC1 R3HDM2 RAB1B RAB21 RAB28 RAB2A RAB2B RAB30 RAB30-DT RAB3D RAB7A RABEP1 RABGAP1 RABGAP1L RABGGTB RABL2B RAD21L1 RAD54L RAD9A RAET1K RAI14 RALB RALBP1
RALGAPA1 RALGDS RALYL RAP2C RAPGEF4 RAPGEF6 RARA RARB RARS2 RASA4 RASGRP3 RASSF6 RBBP6 RBBP8-AS1 RBFOX2 RBFOX3 RBM19 RBM26 RBM45 RBM5 RBMS3-AS2 RC3H2 RCAN1 RCC1 RCN1
RDUR REEP4 REEP6 RETREG3 RFFL RGS12 RGS3 RGS4 RGS7 RHEB RHOBTB3 RHOC RHOJ RIC8A RIDAP2 RIF1 RILPL1 RIMOC1 RIPOR1 RMDN1 RMP24P1 RN7SKP140 RN7SKP92 RN7SL104P RN7SL153P
RN7SL26P RN7SL346P RN7SL417P RN7SL472P RN7SL484P RN7SL698P RN7SL731P RN7SL824P RNA5SP149 RNA5SP158 RNA5SP283 RNA5SP302 RNA5SP492 RNASEK RNASEK-C17orf49 RNF149 RNF220 RNMT RNU1-20P RNU1-6P RNU1-78P RNU11 RNU4-31P RNU4-71P RNU4-85P
RNU5A-8P RNU5F-1 RNU6-1106P RNU6-1234P RNU6-1237P RNU6-1309P RNU6-130P RNU6-1321P RNU6-171P RNU6-253P RNU6-287P RNU6-574P RNU6-678P RNU6-748P RNU6-799P RNU6-810P RNU6-87P RNU6-89P RNU6-920P RNU6ATAC32P RNU6ATAC34P RNU7-90P RNVU1-14 RNVU1-15 RNVU1-27
RNVU1-28 RNVU1-31 RNVU1-4 RNVU1-7 RPA1 RPA3 RPAIN RPF2 RPGR RPL10A RPL13AP3 RPL15 RPL18AP16 RPL21P119 RPL21P7 RPL23AP55 RPL23AP82 RPL23P6 RPL24P8 RPL26L1 RPL26L1-AS1 RPL27 RPL27A RPL3 RPL31P42
RPL32P32 RPL37 RPL5P11 RPL5P31 RPL7AP29 RPPH1-3P RPS10P20 RPS11P1 RPS15AP18 RPS15AP24 RPS27P30 RPS28 RPS3 RPS6 RPS6KA1 RPS7 RPTOR RRBP1 RRM1 RRM2B RRP1B RSAD1 RSL24D1 RTL10 RTL5
RTN4 RUFY2 RUFY3 RUMY1 RUNX1T1 RUNX2 RWDD2B RWDD4 RYR2 RYR3 S100A2 SAE1 SAMD10 SAP30 SAP30-DT SARAF SART3 SAXO5 SBF2 SCARNA11 SCD SCFD2 SCGB1D2 SCML4 SCN8A
SCNN1G SCO2 SCP2D1 SCPEP1 SCYL3 SDAD1 SDHAP2 SDHAP4 SDSL SEC22B SEC23IP SEC61G SEC61G-DT SECISBP2 SECISBP2L SELENOH SELENOK SEMA3E SEMA6A SEPHS2 SEPTIN11 SEPTIN7P13 SEPTIN7P2 SERAC1 SERPINI1
SERTAD2 SERTAD3 SERTAD3-AS1 SETD2 SEZ6L2 SF3A3 SF3B3 SFPQ SFTA2 SFTPC SGCB SGO2 SH2D4A SH2D6 SH3BP4 SH3D19 SH3GL1 SH3GL1P1 SH3KBP1 SH3YL1 SHANK2 SHCBP1 SIGLEC11 SIRPA SIRT1
SIVA1 SLAMF7 SLC10A3 SLC10A5 SLC11A2 SLC12A7 SLC16A1 SLC16A5 SLC1A1 SLC1A3 SLC1A4 SLC20A1 SLC20A2 SLC22A11 SLC25A19 SLC25A37 SLC25A39P2 SLC26A11 SLC26A9 SLC27A5 SLC2A2 SLC2A9 SLC30A6 SLC30A6-DT SLC30A8
SLC35E2B SLC35E3 SLC35F5 SLC36A1 SLC37A2 SLC37A3 SLC38A9 SLC39A13 SLC3A2 SLC44A1 SLC4A7 SLC5A4-AS1 SLC60A1 SLC61A1 SLC6A6 SLC71A2 SLC71A3P SLC9A6 SLC9B1 SLCO4C1 SLCO5A1 SMAD4 SMARCA2 SMARCA5 SMARCAD1
SMARCAD1-DT SMARCC1 SMARCD2 SMC3 SMG1P1 SMIM2-AS1 SMLR1 SMNDC1 SMOX SMPD4 SMPD4BP SMU1 SMYD4 SNAP23 SNAP25-AS1 SNAP47 SNAPC1 SNAPC4 SNCAIP-AS3 SNHG1 SNHG28 SNHG29 SNIP1 SNORA13 SNORA14B
SNORA35B SNORA3A SNORA47 SNORA74A SNORA80D SNORD15A SNORD25 SNORD26 SNORD45C SNORD52 SNRPB SNTA1 SNTG1 SNX1 SNX14 SNX19 SNX27 SNX8 SOCS2 SOCS4 SOCS7 SOX13 SOX5 SOX6 SPACA5
SPACA6 SPAG8 SPANXB1 SPAST SPATA22 SPATA31H1 SPATS2 SPDYE2B SPEF2 SPEN SPG11 SPNS1 SPOCD1 SPOCK1 SPON1 SPPL3 SPRED2 SPTB SPTBN1 SRA1 SREK1IP1 SRGAP2 SRP19 SRP54 SRP9
SRPRB SSBP2 SSBP3 SSH2 SSR1 SSR2 SSTR5-AS1 ST13P4 ST18 ST8SIA5 STAC STAG3L3 STAMBP STAT3 STAT5B STAU2-AS1 STEEP1 STIL STIM1 STING1 STIP1 STK17A STK17B STK25 STK3
STK4 STK4-DT STK40 STKLD1 STMN1 STMN4 STOML1 STOX1 STOX2 STRA6 STUM STX16 STX16-NPEPL1 STX17 STX18 STX18-AS1 STX2 STX3 STX4 STX8 STYX SUB1 SUCLG1 SUGT1 SUGT1-DT
SUGT1P1 SULT1C2 SUPV3L1 SUZ12 SV2C SVOP SYBU SYNE2 SYNGR2 SYNJ2BP SYNJ2BP-COX16 SYNPR SYNRG SYT1 SYT12 SYT4 SYTL2 TAAR5 TAB2 TACC3 TACO1 TACR1 TAF12 TAF5 TAFA2
TAMM41 TAP2 TAPT1 TARDBPP2 TARS2 TARS3 TASOR2 TATDN3 TBC1D14 TBC1D19 TBC1D3P1 TBC1D5 TBCCD1 TBCD TBCEL TBL1X TBL3 TBPL1 TCEA1 TCEAL4 TCEANC TCF25 TCF4 TCF7L2 TCFL5
TCHP TDP2 TDRKH TECR TENT2 TFAP2B TFDP2 TFE3 TFPI TGFBI TGIF1 TGILR TGS1 TH2LCRR THADA THAP12P5 THAP2 THOC3 THSD4-AS1 THUMPD1 THYN1 TIGD1 TIMM10B TIMM29 TIMM44
TIPE1 TKT TLCD3A TLE2 TLE4 TLE6 TLK2 TLR3 TM2D3 TM4SF4 TM9SF4 TMC4 TMC6 TMCC3 TMCO1 TMEM100 TMEM101 TMEM126A TMEM129 TMEM131 TMEM135 TMEM14C TMEM167B TMEM167B-DT TMEM183A
TMEM190 TMEM191A TMEM191C TMEM201 TMEM205 TMEM209 TMEM216 TMEM219 TMEM222 TMEM223 TMEM248 TMEM26 TMEM260 TMEM268 TMEM33 TMEM39A TMEM45A TMEM60 TMEM62 TMEM63A TMEM68 TMEM69 TMEM9B TMF1 TMIGD3
TMOD3 TMPRSS9 TMT1B TNF TNFRSF19 TNIP3 TNNT1 TNRC6B TNS1 TOM1L1 TOM1L2 TOMM20 TOMM40 TOMM7 TOP3B TOR1A TOR1B TOX4 TP53BP1 TP53INP1 TPM1 TPM3 TPM4 TPP1 TPPP
TPRG1 TRAJ2 TRAJ59 TRAJ60 TRAM1 TRAPPC12 TRAPPC8 TRAV41 TRD-AS1 TRIB1 TRIM2 TRIM26 TRIM45 TRIM46 TRIM5 TRIM9 TRIO TRIOBP TRIP10 TRIP4 TRMU TRPC6P7 TRPM8 TRPV3 TSC22D1
TSC22D1-AS1 TSC22D2 TSC22D3 TSC22D4 TSEN2 TSPAN10 TSPAN14 TSPY26P TSPYL4 TSSC4 TTC21A TTC27 TTC28 TTC4 TTC41P TTLL11 TTLL7 TUBA3FP TUBB4B TUBB7P TUBE1 TUBG1 TUBGCP2 TUBGCP3 TUG1
TULP3 TUT7 TVP23B TVP23C TVP23C-CDRT4 TXLNB TXNDC15 TXNRD1 TYMS U2SURP U2SURP-AS1 UBA2 UBAP1 UBB UBC UBE2E2 UBE2E2-DT UBE2G1 UBE2G2 UBE2L5 UBE2Q1 UBE3C UBE4A UBN1 UBQLN1
UBR1 UBR7 UBTF UBXN2A UBXN2B UBXN6 UBXN7-AS1 UGT1A1 UNC93B1 UPF1 UPP1 UQCC1 UQCR11 USF1 USP3 USP30 USP33 USP36 USP38 USP40 USP42 USP53 USP54 UTP14A UTP3
UVSSA VAMP8 VANGL1 VASP VAV1 VCP VGLL4 VLDLR VLDLR-AS1 VMP1 VPS25 VPS26C VPS33A VPS35L VPS41 VPS51 VRK2 VRK3 VSIG10 VSIR VSNL1 VTA1 VTN VTRNA1-2 VWF
WAC WARS1 WASH3P WASHC2A WASHC2C WASHC2FP WASHC3 WASHC4 WDHD1 WDR11 WDR11-DT WDR20 WDR36 WDR48 WDR53 WDR73 WDR90 WIPF2 WNK1 WSCD1 WT1 WT1-AS XIST XKR9 XPO6
XPOT XRCC2 XTBD1 YAF2 YBX3 YES1 YIPF2 YIPF6 YME1L1 YPEL5 YTHDC1 YWHAQ YWHAZ Y_RNA Z95114.4 Z97989.1 ZAR1L ZBED11 ZBED6 ZBP1 ZBTB10 ZBTB18 ZBTB20 ZBTB35 ZC3H11A
ZC3H11B ZC3H12C ZC3H15 ZC3HC1 ZDHHC14 ZDHHC4 ZEB2 ZFAND1 ZFAND4 ZFAT ZFC3H1 ZFHX3 ZFP14 ZFP36L2 ZFPM1-AS1 ZFYVE26 ZGRF1 ZHX2 ZIC2 ZKSCAN8 ZMIZ1 ZMPSTE24 ZMYM6 ZNF106 ZNF114
ZNF138 ZNF155 ZNF182 ZNF189 ZNF217 ZNF226 ZNF229 ZNF235 ZNF254 ZNF28 ZNF280B ZNF280C ZNF284 ZNF286A ZNF286B ZNF295-AS1 ZNF3 ZNF33B ZNF350 ZNF354B ZNF385A ZNF43 ZNF430 ZNF451 ZNF461
ZNF473 ZNF483 ZNF490 ZNF500 ZNF503-AS1 ZNF510 ZNF511 ZNF511-PRAP1 ZNF516 ZNF516-AS1 ZNF516-DT ZNF519 ZNF521 ZNF529-AS1 ZNF532 ZNF552 ZNF559 ZNF559-ZNF177 ZNF56P ZNF57 ZNF579 ZNF587 ZNF589 ZNF608 ZNF609
ZNF614 ZNF621 ZNF624 ZNF628 ZNF638 ZNF641 ZNF654 ZNF658 ZNF667 ZNF667-AS1 ZNF680 ZNF704 ZNF717 ZNF736 ZNF773 ZNF776 ZNF782 ZNF791 ZNF793 ZNF827 ZNF83 ZNF84 ZNF84-DT ZNF865 ZNF875
ZNF892 ZNF91 ZNG1E ZNRD2 ZP1 ZSCAN5A ZSCAN5A-AS1 ZSCAN9 ZSWIM2 ZSWIM8

Factor: ZNF382 (zinc finger protein 382)
